# adult great commissure

Organism: Drosophila melanogaster
Source: Alliance of Genome Resources curated wild-type expression

Commissure of the adult brain located ventral to the fan-shaped body and posterior to the noduli (Ito et al., 2014). It connects the left and right ventrolateral protocerebra, and its main component connects the lobula of both optic lobes (Ito et al., 2014). The commissure also contains many other fibers that connect different neuropils (Ito et al., 2014). It demarcates the boundaries of the posterior ventrolateral protocerebrum (posterior region), posterior lateral protocerebrum (anterior region), noduli (posterior region), inferior bridge (anterior region), superior posterior slope (anterior region), vest (posterior-superior region), epaulette (posterior region) and gorget (inferior region) (Ito et al., 2014).

Genes expressed here (3):
- Cam (Calmodulin): (adult stage, in situ reporter)
- NaCP60E (Na channel protein 60E): (adult stage, immunohistochemistry) PMID:12488978
- Octbeta1R (Octopamine beta1 receptor): (adult stage, in situ reporter) PMID:25743690

Identifier: FBbt:00007080
Synonyms: adult commissure of optic foci; adult VPC2; GC
Parent terms: is a great commissure; part of adult protocerebrum; part of adult protocerebrum; part of adult cerebral ganglion
